Organism: Danio rerio
Source: Gene Ontology annotations
Aspect: biological process
Evidence codes: ISS sequence or structural similarity

Genes annotated directly (1):
- mtrfr: involved in, ISS

GO term: rescue of stalled mitochondrial ribosome
A process of mitochondrial translational elongation that takes place when a mitochondrial ribosome has stalled during translation, and results in freeing the ribosome from the stalled translation complex.
Identifier: GO:7770016
Parent terms: is a mitochondrial translational elongation; is a rescue of stalled cytosolic ribosome
